Gene list: nadph oxidase complex
Species: Homo sapiens
Database: Harmonizome dataset GO Cellular Component Annotations
Description: A enzyme complex of which the core is a heterodimer composed of a light (alpha) and heavy (beta) chain, and requires several other water-soluble proteins of cytosolic origin for activity. Functions in superoxide generation by the NADPH-dependent reduction of O2. (Gene Ontology, GO_0043020)
Link: http://amigo.geneontology.org/amigo/term/GO:0043020
Set type: cellular component
Association: gene-cellular component associations from curated gene annotations
Measurement: association by literature curation

Genes (10):
NCF1, NCF4, CYBA, CYBB, NCF2, NOXA1, NOX3, NOX1, NOX4, NOXO1
